# TEN

Organism: Homo sapiens
Source: Harmonizome dataset CCLE Cell Line Gene CNV Profiles
Set type: cell line
Association: gene-cell line associations by copy number variation of gene across cell lines
Measurement: copy number variation by microarray

A immortal human endometrium-derived cell line cell that has the characteristics: So called clear cell carcinoma. Said c-erb2(+), cathepsin D(+), CA125(+). (Cell Line Ontology, CLO_0050884)

High copy number (431):
CFD, R3HDM4, WDR88, RHPN2, LRRTM2, ABCA7, GPX4, SLC7A9, ANKRD27, TDRD12, KISS1R, OSTM1, MIR4745, CEP89, PRTN3, GRIN3B, LRP3, NUDT19, WDR18, PLPPR3, SEC63, RGS9BP, ELANE, PDCD5, PTBP1,
POLR2E, ARHGAP45, SLC7A10, TMEM259, UBR3, AZU1, SBNO2, LOC400684, FAAP24, ZNF507, MED16, CNN2, GPATCH1, MIR3187, ARID3A, SPRY1, ANKHD1, ANKHD1-EIF4EBP3, SLC4A9, CYSTM1, PFDN1, MDC1, FLOT1, TUBB, PPP1R18,
NRM, IER3, C6orf136, DHX16, ATAT1, PPP1R10, MRPS18B, LINC00662, TSHZ3, CTNNA1, FAM149A, DPY19L3, LINC03103, RPP21, TRIM39-RPP21, TRIM39, UQCRFS1, MIR1252, PAWR, HBEGF, SZRD1, FBXO42, PRR3, MIR877, GNL1,
HLA-E, ABCF1, ADSL, LINC00906, LOC100505835, ZNF536, SGSM3, SYT1, GCHFR, C15orf62, RMDN3, DNAJC17, ZFYVE19, RAD51, MIR548A1, DLL4, POP4, PPP1R14D, C19orf12, LINC01091, NECAP2, MRTFA, CROCCP3, INO80, RNF144B,
RHOV, CHAC1, VPS18, SPINT1, VSTM2B, LOC284395, URI1, IZUMO4, AP3D1, MOB3A, MGRN1, UBALD1, PAM16, VASN, CORO7, CORO7-PAM16, C16orf96, DNAJA3, CDIP1, NMRAL1, HMOX2, MKNK2, TSPYL2, GPR173, TNS2,
SOCS7, IGFBP6, FBXO47, LASP1NB, SPMAP1, MIR4727, CWC25, LRRC37A11P, LOC100131347, ARHGAP23, MIR4726, MIR4734, EPOP, PSMB3, SRCIN1, PLEKHF1, GLIS2, PLLP, KLHL23, PHOSPHO2-KLHL23, LASP1, RPL23, SNORA21, LOC283335, GPR179,
MRPL45, SOAT2, PCGF2, MLLT6, PIP4K2B, CISD3, MYL4, ZNF740, CSAD, EIF4B, TFAP4, LOC100507501, SRL, METTL5, SSB, PKDCC, PDE4A, LOC440434, ARL5C, CCNE1, EFCAB13, CDC27, ITGB7, E2F3, EML4,
PLXDC1, ITGB3, DPYSL5, YWHAEP7, CDKAL1, RYK, SLC22A20P, CACNB1, STAC2, RPL19, MARF1, HOXB1, HOXB3, HOXB2, PROCR, EDEM2, AMIGO2, SPRYD3, DLGAP1-AS3, MPV17L, METTL24, DDO, POLA2, BMERB1, MED1,
FBXL20, DLGAP1-AS1, TGIF1, CDK19, SLC22A16, KLHDC8A, ADCYAP1R1, C17orf78, AQP1, NUAK2, GHRHR, SYT17, CDK12, INMT-MINDY4, MINDY4, CASR, TMCC2, DLGAP1, CSMD3, KRT8, KRT18, DUSP14, TADA2A, PLEKHH3, CCR10,
TUBG2, TUBG1, ACACA, CNTD1, RAMP2-AS1, RAMP2, COA3, VPS25, WNK4, HEXIM1, HEXIM2, NEUROD2, HSD17B1, MIR5010, NAGLU, SYNRG, MLX, PSMC3IP, COASY, CNTNAP1, DDX52, ACBD4, ARHGAP27, PPP1R1B, FMNL1,
CD3D, ATP6V0A1, RETREG3, VAT1, RND2, PTGES3L, CD3G, RPL27, RUNDC1, UBE4A, IFI35, ATP5MG, STAT5A, BECN1, LINC00671, G6PC1, AOC4P, AOC2, AOC3, PTGES3L-AARSD1, AARSD1, PSME3, MAP3K14, MAP3K14-AS1, SPATA32,
NMT1, EZH1, CAVIN1, STAT3, LRRC37A4P, LOC100131626, ZPBP2, HNF1B, C5orf24, CAMLG, DDX46, YAF2, CATSPER3, MIR4461, TXNDC15, PCBD2, PITX1, SMAD5-AS1, LOC340074, IL9, SLC25A48, MACROH2A1, SEC24A, ACSL6, CSF2,
IL3, P4HA2, STARD3, CROCC, MIR1289-2, FSTL4, ARHGAP29, MINAR2, KMT2A, IL1R1, LOC389332, NEUROG1, CXCL14, VTRNA2-1, TGFBI, LINC02900, MIR3936HG, MIR3936, DCANP1, TIFAB, PDLIM4, SLC22A4, FNIP1, RAPGEF6, HSPA4,
LECT2, UBE2B, CDKL3, MIR3661, ADAMTS19, MIR4633, MIR4460, ISOC1, IL4, SEPTIN8, IL13, CCNI2, KIF3A, SKP1, VDAC1, C5orf15, WDR47, SMAD5, PLEKHM1, PPP2CA, TAF13, SLC22A5, IL5, LYRM7, HINT1,
TACR2, CDC42SE2, AFF4, SHROOM1, LEAP2, UQCRQ, GDF9, SOWAHA, ZCCHC10, FBXL21P, IL36R, IL1R2, TRPC7, COL18A1, SLC27A6, RAD50, JADE2, TMEM167B, TCF7, MIR874, IRF1, CARINH, CHSY3, SPOCK1, SNCAIP-AS3,
XTBD1, PRRC1, PRR16, PNMT, TCAP, CTXN3, PHAX, SPMIP10, FTMT, MYOT, NPY6RP, SAR1B, HNRNPA0, PTPRJ, KLHL3, SRFBP1, LOC100505841, ZNF474, PPIC, PRDM6, SNX24, SNCAIP, ELAPOR1, MIEN1, MIR4728,
WNT8A, LMNB1, GFRA3, FAM53C, C5orf63, MARCHF3, FAM13B, CDC25C, PKD2L2, MEGF10, PGAP3, GRAMD2B, LOX, SCARNA2, REEP2, ALDH7A1, CFAP276, SNX2, CEP120, MCHR1, GRB7, CSNK1G3, KIF20A, CDC23, PLCD3,
BRD8, FBN2, MIR4766, ST13, CES1P1, CCSER1

Low copy number (1000):
GPR65, SUGT1P3, RGS12, PBX3, ELF1, TPTE2P5, SPATA21, RGS17, ZNF419, SLC25A24, FRMPD2B, CYP2A7, LARP1B, MIR1278, UCHL5, RO60, GLRX2, ZNF132, ZFHX3, SLAIN2, LOC284412, RDH14, PCDH9, ZNF383, GEN1,
MSGN1, RAD51AP2, TMEM86B, PPP6R1, HSPBP1, BRSK1, NT5C1B, NT5C1B-RDH14, AKR1C3, PTPRH, MYCN, MYCNOS, SMC6, ZNF784, SSC5D, SBK2, SBK3, ZNF628, NAT14, SHISA7, ISOC2, ZNF865, ZNF524, ZNF579, FIZ1,
IL11, KMT5C, COX6B2, GARIN5B, TMEM190, TMEM150B, LINC00954, TTC32, MATN3, OSR1, MIR4757, ZNF585B, ZNF585A, NCR1, EPS8L1, DNAAF3, PPP1R12C, SYT5, EGLN1, VSNL1, CCDC106, EPN1, ZNF581, ZNF580, UBE2S,
RPL28, TMEM238, RHOB, FCAR, LAPTM4A, CYRIA, GDF7, TGFBR2, ZNF420, TNNI3, APOB, U2AF2, NLRP9, ITGAE, LDAH, NLRP7, NLRP4, DDX1, MIR4749, PTOV1, MIR4751, LOC283922, LOC645949, ZNF568, TRAPPC12,
RNASEH1, ADI1, RNASEH1-DT, NLRP13, SHKBP1, MIR3125, TNNT1, GP6, PTOV1-AS1, LOC100506274, TBC1D17, MIR4750, VSTM1, SIGLEC16, PUM2, MIA-RAB4B, RAB4B-EGLN2, EGLN2, SNRPA, RAB4B, MIA, TFPT, KCNS3, TARM1, LOC400940,
LINC01304, LOC100506474, RPS7, MIR4262, NTSR2, LTBP4, CYS1, KLF11, RCN3, MYT1L-AS1, PXDN, ADAM12, ADM5, CPT1C, MIR5088, PRMT1, BCL2L12, IRF3, NOSIP, PRRG2, MIR372, MIR373, MIR371B, MIR371A, SCAF1,
RRAS, PRR12, FUZ, MED25, LRATD1, MIR516B1, MIR518A2, MIR517C, MIR522, MIR521-1, MIR519A1, MIR527, MIR520H, MIR516A1, MIR518E, SOX11, PNKP, AKT1S1, PRPF31, CNOT3, LENG1, TSEN34, ACTMAP, NUMBL, COQ8B,
TRIB2, OSCAR, NDUFA3, LILRB5, WDR35, CACNG6, NLRP5, ZNF71, ZNF470, SMIM17, SILC1, LINC00570, COLEC11, NLRP8, ODC1, SNORA80B, LILRB1, LILRA2, LILRA1, LILRP2, MIR4261, RRM2, GRHL1, FCGRT, KCNF1,
PDIA6, IZUMO2, SNAR-D, SNAR-B2, SNAR-B1, CPSF3, ITGB1BP1, IAH1, MIR150, SNORD32A, SNORD34, SNORD33, RPL13A, RPS11, SNORD35A, SNORD35B, TSKS, AP2A1, LAIR2, KIR3DX1, LAIR1, NLRP12, LILRA4, CDC42EP5, LENG9,
TTYH1, LENG8, LINC00487, MIR520E, MIR519E, MIR515-1, MIR515-2, MIR523, MIR525, MIR520C, MIR520A, MIR521-2, MIR519D, MIR526A1, MIR524, MIR520F, MIR517A, MIR520B, MIR518C, MIR518B, MIR518F, MIR526B, MIR1283-1, MIR519C, MIR518D,
MIR518A1, MIR1283-2, MIR519B, MIR516B2, MIR526A2, MIR516A2, GRASLND, MIR519A2, GALP, ZNF473, HNRNPA1P10, TMC4, MBOAT7, SIGLEC11, ITPKC, SLC66A3, MYADM, ZFP28, ZNF835, KIDINS220, ID2, E2F6, B3GALT5-AS1, B3GALT2, MIR4760,
ATF5, ATP6V1C2, MIR4429, LPIN1, B3GALT5, LILRB2, MIR4752, LINC01249, KCNC3, NAPSB, MYH14, LRRC4B, ASPDH, JOSD2, EMC10, NR1H2, POLD1, GARIN5A, SPIB, NAPSA, SYT3, ADAM17, MIR1323, MIR498, MIR512-2,
MIR512-1, IGSF5, ZSCAN5A, ZSCAN5B, MIR517B, MIR520G, MIR520D, ZNF787, ZNF444, FLT3LG, PIH1D1, ALDH16A1, GSDMB, CIMIP5, SPTBN4, CACNG8, MIR935, ZNF667-AS1, ZNF471, ZNF582-DT, ZNF583, ZNF542P, CACNG7, KRTAP9-9, RDH13,
LILRB4, DSCAM-AS1, ACP1, APOE, TOMM40, NECTIN2, RSPH6A, BCL3, CEACAM16, TMEM18, LINC01115, MYBPC2, MIR4531, CEACAM19, RSAD2, DPRX, LILRA5, DKKL1, SLC17A7, GFY, PTH2, CMPK2, DKFZP434J0226, IGFL2, TBC1D3B,
ORMDL3, IGSF23, KIR2DL3, FBXO46, ZNF180, ZNF229, FLJ33534, MIR642B, MIR642A, KRTAP4-9, KRTAP4-1, KRTAP4-3, KRTAP4-2, KRTAP4-5, KRTAP4-4, KRTAP4-6, DMWD, DMPK, MIMT1, ZIM2, PEG3-AS1, PEG3, KRT10-AS1, KRT39, KRT12,
KRT23, KRT20, KRT10, KRT28, KRTAP3-1, KRTAP3-2, KRTAP3-3, KRT40, KRTAP1-5, ZNF667, MBOAT2, CLEC11A, ZNF284, KRTAP9-2, GREB1, KRTAP17-1, KRTAP16-1, KRTAP9-4, ALKAL2, CBLC, TRAPPC6A, APOC4-APOC2, RELB, CLASRP, APOC4,
APOC1, GEMIN7, APOC1P1, ZNF296, PPP1R37, BCAM, APOC2, BLOC1S3, EXOC3L2, C19orf81, TMEM160, KRT31, LOC100505782, KRT38, RPS9, SYMPK, NANOS2, FOXA3, EIF1, GAST, IRF2BP1, PCP4, MYPOP, CD37, TEAD2,
ROCK2, KASH5, RNF144A, IGFL1, IGFL3, GIPR, SNRPD2, QPCTL, ZNF473CR, MIR320E, FKRP, STRN4, IGFBP4, SLC1A5, LRRC3C, GSDMA, KRT26, KRT25, CSF3, KRT27, GJD3, PSMD3, KRT222, SMARCE1, GPR4,
LOC388553, SIX5, DSCAM-IT1, MIR330, EML2-AS1, EML2, KRT34, KRTAP9-1, KRTAP4-12, KRTAP4-8, KRTAP4-7, LOC284379, ZNF808, KRTAP1-3, ZNF813, SHANK1, TPO, ZNF45, LOC100379224, ZNF225, ZNF155, ZNF221, ZNF224, ZNF230, ZNF234,
ZNF112, ZNF235, ZNF331, GPR32, SNORD88C, CEACAM22P, KRT33A, CLPTM1, DONSON, YWHAQ, IGFL4, SON, ZC3H4, SH3YL1, NOVA2, ZNF285, PVR, NKPD1, NPAS1, ARHGAP35, KRT37, KRT16, KRT17, KRT42P, KRT36,
KRT32, KRT35, HAP1, ZNF222, ZNF223, MIR4324, SLC6A16, PNMA8B, PNMA8A, ZNF137P, KRTAP9-8, TNS4, PTGIR, DACT3, GNG8, DACT3-AS1, PRKD2, CCR7, SNAR-E, AP2S1, BIRC8, FAM90A27P, VN1R4, ZNF845, NR1D1,
PCCB, ZNF347, ERCC1, POLR1G, PPM1N, FOSB, RTN2, ZNF460, AURKC, ZNF805, B9D2, EXOSC5, TMEM91, BCKDHA, ZNF701, TGFB1, PPP1R13L, ZNF175, LINC01530, CEACAM18, SIGLEC8, SIGLEC6, SAE1, TPM3P9, ZNF534,
SIGLEC9, SIGLEC7, LOC100505715, ZNF226, ZNF227, ZNF233, KRT13, ZNF749, ZNF17, VN1R1, KRT15, KRT19, SNORD88A, SNORD88B, ACP4, C19orf48P, KLK3, HPCAL1, CRYZL1, CCDC61, MIR769, PGLYRP1, GART, SNAR-F, ATP5PO,
FKBP10, JUP, P3H4, SLC5A3, ZNF611, ZNF600, KRT9, KRT14, MRPS6, PTGES2-DT, PTGES2, SLC25A25-AS1, BBLN, PPP5D1P, CCDC8, THRA, KRT24, MED24, CDC6, RARA, TOP2A, ZNF428, SRRM5, ZNF576, CADM4,
ODAD4, VN1R2, RAPGEFL1, COQ4, SLC27A4, TRUB2, MIR219A2, MIR219B, SWI5, URM1, GOLGA2, ZNF665, ZNF321P, ZNF320, KRTAP4-11, VASP, ZIM3, ZNF264, DUXA, CYP2A13, AXL, B3GNT8, ERICH4, DMAC2, CYP2S1,
ZNF582, SIGLEC10, LOC100129083, SIGLEC17P, CD33, IGLON5, SIGLECL1, CLDND2, C19orf84, VSIG10L, ETFB, NKG7, LIM2, KLK5, KLK8, KLK9, KLK12, KLK10, KLK11, KLK14, KLK13, CTU1, MIR3190, MIR3191, BBC3,
INAFM1, CYP2B7P, PNPLA4, ZNF880, MIR643, ZNF528, ZNF404, KCNMA1, ZNF304, TRAPPC2B, ZNF547, ZNF543, ZNF548, ZNF772, IL10RB-DT, TMEM277P, KLK1, CEACAM20, IL10RB, ZNF610, LINC00310, KLHL11, KLHL10, NT5C3B, DNAJC28,
PSG3, NKIRAS2, DNAJC7, CNP, ZNF385C, LINC00649, KLRC2, LINC00974, SMIM11, KCNE2, LYPD4, DMRTC2, ARHGEF1, RPS19, CD79A, RABAC1, ATP1A3, NAIF1, SLC25A25, NLRP11, KLKP1, KLK4, MEIS3, IFNAR2, EEIG1,
DPM2, PIP5KL1, PPP5C, PPP2R1A, ZNF836, ZNF616, ZNF837, ZNF497, A1BG-AS1, A1BG, MIR4754, KCNN4, IRGC, SMG9, LINC01548, LYPD5, ETHE1, LYPD3, ZNF575, PHLDB3, PLAUR, IRGQ, PINLYP, ZNF677, CEACAM8,
IFNAR1, NAPA-AS1, KPTN, NAPA, ZNF415, WIPF2, MSL1, CIZ1, MIR199B, MIR3154, CASC3, ST6GALNAC4, ST6GALNAC6, USP29, HNRNPUL1, CCDC97, ZNF765, ZNF578, KLK6, KLK7, CCDC9, PSG8, ZNF766, ZNF761, ZNF480,
MAGI2, ZNF283, LINC00298, EMP3, TMEM143, ODAD1, ZNF114, CARD8-AS1, VRK3, ZNF416, ZNF134, ZNF530, ZIK1, ZNF586, ZNF776, NOL10, FKBP1AP1, ZNF256, MARK4, ZNF549, ZNF550, CKM, ACLY, DHX58, HSPB9,
KAT2A, ERVV-2, ERVV-1, KRTAP9-3, CEACAM6, CEACAM3, GRIK5, ZNF574, SELENOW, TPRX1, ZNF160, NOP53, SNORD23, CEACAM7, SLC8A2, HSD17B14, BCAT2, RFPL4A, RPS5, HIF3A, ZNF584, LOC646862, CALM3, ZNF614, ZNF432,
CEACAM21, CEACAM4, CEACAM1, ZNF541, DNM1, MIR2861, CDK9, MIR3960, FPGS, CFAP157, TTC16, MIR3911, PTRH1, SH2D3C, TOR2A, STXBP1, AK1, MIR4672, CYP2G1P, TMEM50B, C5AR2, C5AR1, OR1J4, OR1J2, OR1J1,
OR1L8, OR1L1, OR1N2, OR1N1, OR1L3, OR1L4, PRG1, TEX101, RAB5C, HAS1, ZNF8, FPR1, ZSCAN22, KLHL29, SYNGR4, KDELR1, ZNF702P, ZNF773, MIR125A, MIR99B, MIRLET7E, SPACA6, ZSCAN4, ZNF211, ZNF671,
ZNF816, ZNF816-ZNF321P, FAM110C, GPR21, MIR600HG, MIR600, NRON, ZBTB26, ZBTB6, SNORD90, STRBP, MORN5, NDUFA8, OLIG1, CABP5, PLA2G4C, MIR601, CRB2, KCNA7, NTF4, LIN7B, CGB8, CGB5, CGB7, CGB1,
CGB2, SNAR-G1, SNAR-G2, CGB3, LHB, SNRNP70, RUVBL2, C19orf73, LHX2, TRPM4, LCN2, ZNF613, ZNF350, CEACAM5, GSK3A, ERF, ZNF615, ZNF526, PPP1R15A, TULP2, PLEKHA4, NBAS, IFNGR2, ZBTB43, ZBTB34,
ANGPTL2, SDC1, GAPVD1, LARGE1, CXCL17, ENG, RPL12, SNORA65, ZNF79, OPA3, FPR2, KRTAP1-1, OR1B1, OR1L6, OR1Q1, OR5C1, OR1K1, LHX6, ZNF525, ZNF274, SIGLEC12, KIR3DL3, ZNF544, HRC, ZNF154,
ZNF551, ZNF552, ZNF587, CLIC6, C19orf18, LOC100128398, ZSCAN1, PDCL, RC3H2, PTGS1, MRRF, RBM18, OLIG2, FTL, GYS1, DHDH, EHD2, MIR4323, LOC100505622, CRX, DEDD2, XRCC1, COMP, BICRA, RABEPK,
HSPA5, ZNF649, SULT2A1, PLPP7, RPL35, WDR38, OLFML2A, SLC2A8, LRSAM1, QRFP, UCK1, SNORD62B, SNORD62A, PRRC2B, POMT1, CYP2F1, PCAT19, CYP2B6, CD177, ADGRD2, NR5A1, PRKCG, GUSBP15, TMEM59L, UBA52,
REX1BD, ARPC5L, GOLGA1, FKBP8, KXD1, CRLF1, KRT33B, ELL, LINC00299, CARD8, HOMER3, DDX49, COPE, ZNF587B, ZNF418, LINC00160, ZNF606, MIR4478, ELSPBP1, NIBAN2, LOC100129034, PAXBP1-AS1, EPCIP, SNAR-C3, SNAR-C4
